Organism: Homo sapiens
Source: miEAA, GO Annotations indirect mature

microRNAs (265):
hsa-let-7b-5p, hsa-let-7e-5p, hsa-miR-101-3p, hsa-miR-105-5p, hsa-miR-106a-3p, hsa-miR-106a-5p, hsa-miR-106b-5p, hsa-miR-1182, hsa-miR-1199-5p, hsa-miR-122-5p, hsa-miR-1224-3p, hsa-miR-124-3p, hsa-miR-1260a, hsa-miR-1260b, hsa-miR-1267, hsa-miR-1272, hsa-miR-1273h-5p, hsa-miR-129-5p, hsa-miR-1304-3p, hsa-miR-1306-5p, hsa-miR-130a-3p, hsa-miR-130b-3p, hsa-miR-134-3p, hsa-miR-1343-3p, hsa-miR-1343-5p,
hsa-miR-143-5p, hsa-miR-149-3p, hsa-miR-149-5p, hsa-miR-150-5p, hsa-miR-151a-3p, hsa-miR-155-5p, hsa-miR-15b-5p, hsa-miR-16-5p, hsa-miR-1827, hsa-miR-183-5p, hsa-miR-185-5p, hsa-miR-186-5p, hsa-miR-190a-3p, hsa-miR-193b-3p, hsa-miR-1972, hsa-miR-19a-3p, hsa-miR-19b-3p, hsa-miR-2116-3p, hsa-miR-215-3p, hsa-miR-2276-5p, hsa-miR-23a-3p, hsa-miR-23a-5p, hsa-miR-23b-3p, hsa-miR-23b-5p, hsa-miR-24-3p,
hsa-miR-25-5p, hsa-miR-26b-5p, hsa-miR-27a-3p, hsa-miR-27b-3p, hsa-miR-296-3p, hsa-miR-301a-3p, hsa-miR-301b-3p, hsa-miR-30b-3p, hsa-miR-30c-1-3p, hsa-miR-30c-2-3p, hsa-miR-30c-5p, hsa-miR-30d-5p, hsa-miR-3122, hsa-miR-3135b, hsa-miR-3141, hsa-miR-3150a-3p, hsa-miR-3150b-3p, hsa-miR-3151-5p, hsa-miR-3175, hsa-miR-3180-5p, hsa-miR-3190-5p, hsa-miR-3192-5p, hsa-miR-3194-3p, hsa-miR-324-5p, hsa-miR-328-3p,
hsa-miR-329-3p, hsa-miR-331-3p, hsa-miR-34b-3p, hsa-miR-3606-5p, hsa-miR-361-5p, hsa-miR-3614-5p, hsa-miR-362-3p, hsa-miR-3650, hsa-miR-3652, hsa-miR-3664-5p, hsa-miR-3666, hsa-miR-367-5p, hsa-miR-3671, hsa-miR-3672, hsa-miR-3674, hsa-miR-3689a-3p, hsa-miR-3689b-3p, hsa-miR-3689c, hsa-miR-375-3p, hsa-miR-377-5p, hsa-miR-383-3p, hsa-miR-3913-5p, hsa-miR-3926, hsa-miR-3929, hsa-miR-3941,
hsa-miR-412-3p, hsa-miR-4271, hsa-miR-4284, hsa-miR-4287, hsa-miR-4292, hsa-miR-4295, hsa-miR-431-5p, hsa-miR-4421, hsa-miR-4423-5p, hsa-miR-4428, hsa-miR-4430, hsa-miR-4438, hsa-miR-4447, hsa-miR-4472, hsa-miR-4478, hsa-miR-450a-1-3p, hsa-miR-4524a-3p, hsa-miR-4524b-3p, hsa-miR-4530, hsa-miR-4533, hsa-miR-4537, hsa-miR-454-3p, hsa-miR-455-3p, hsa-miR-4639-3p, hsa-miR-4649-3p,
hsa-miR-4663, hsa-miR-4684-5p, hsa-miR-4685-3p, hsa-miR-4700-3p, hsa-miR-4713-5p, hsa-miR-4719, hsa-miR-4722-5p, hsa-miR-4725-3p, hsa-miR-4725-5p, hsa-miR-4728-5p, hsa-miR-4732-5p, hsa-miR-4736, hsa-miR-4738-5p, hsa-miR-4747-5p, hsa-miR-4755-3p, hsa-miR-4768-3p, hsa-miR-4772-3p, hsa-miR-4779, hsa-miR-4780, hsa-miR-4784, hsa-miR-4789-3p, hsa-miR-4789-5p, hsa-miR-4797-5p, hsa-miR-4802-3p, hsa-miR-484,
hsa-miR-485-5p, hsa-miR-491-5p, hsa-miR-493-5p, hsa-miR-5007-5p, hsa-miR-5011-5p, hsa-miR-504-3p, hsa-miR-504-5p, hsa-miR-505-3p, hsa-miR-513a-5p, hsa-miR-5196-5p, hsa-miR-532-3p, hsa-miR-548c-3p, hsa-miR-548s, hsa-miR-5580-3p, hsa-miR-5586-3p, hsa-miR-5591-3p, hsa-miR-5690, hsa-miR-5691, hsa-miR-5693, hsa-miR-5699-3p, hsa-miR-580-5p, hsa-miR-581, hsa-miR-587, hsa-miR-589-3p, hsa-miR-593-3p,
hsa-miR-603, hsa-miR-607, hsa-miR-6086, hsa-miR-615-3p, hsa-miR-623, hsa-miR-629-3p, hsa-miR-645, hsa-miR-6499-3p, hsa-miR-6500-3p, hsa-miR-6501-5p, hsa-miR-6504-3p, hsa-miR-6512-3p, hsa-miR-6513-5p, hsa-miR-6516-5p, hsa-miR-657, hsa-miR-658, hsa-miR-660-3p, hsa-miR-665, hsa-miR-6720-5p, hsa-miR-6721-5p, hsa-miR-6731-5p, hsa-miR-6732-3p, hsa-miR-6742-3p, hsa-miR-6742-5p, hsa-miR-6746-3p,
hsa-miR-6746-5p, hsa-miR-6751-3p, hsa-miR-6754-3p, hsa-miR-6758-5p, hsa-miR-6763-5p, hsa-miR-6771-3p, hsa-miR-6771-5p, hsa-miR-6773-3p, hsa-miR-6779-5p, hsa-miR-6780a-5p, hsa-miR-6780b-3p, hsa-miR-6780b-5p, hsa-miR-6783-3p, hsa-miR-6783-5p, hsa-miR-6785-5p, hsa-miR-6788-5p, hsa-miR-6791-5p, hsa-miR-6794-3p, hsa-miR-6796-5p, hsa-miR-6799-5p, hsa-miR-6805-3p, hsa-miR-6807-5p, hsa-miR-6808-5p, hsa-miR-6818-3p, hsa-miR-6819-3p,
hsa-miR-6820-5p, hsa-miR-6825-5p, hsa-miR-6832-5p, hsa-miR-6837-3p, hsa-miR-6849-3p, hsa-miR-6852-5p, hsa-miR-6854-3p, hsa-miR-6864-3p, hsa-miR-6867-3p, hsa-miR-6877-3p, hsa-miR-6879-3p, hsa-miR-6883-5p, hsa-miR-6884-5p, hsa-miR-6890-3p, hsa-miR-6893-5p, hsa-miR-6895-3p, hsa-miR-7106-5p, hsa-miR-7109-3p, hsa-miR-7151-3p, hsa-miR-7160-5p, hsa-miR-744-3p, hsa-miR-7853-5p, hsa-miR-7977, hsa-miR-8055, hsa-miR-8057,
hsa-miR-8085, hsa-miR-8485, hsa-miR-877-3p, hsa-miR-885-5p, hsa-miR-887-5p, hsa-miR-922, hsa-miR-924, hsa-miR-92a-3p, hsa-miR-93-3p, hsa-miR-93-5p, hsa-miR-939-3p, hsa-miR-939-5p, hsa-miR-940, hsa-miR-942-3p, hsa-miR-96-5p

microRNA set: ribonucleoprotein granule (GO:0035770)
